# pulmonary valve development

Organism: Mus musculus
Source: Gene Ontology annotations
Aspect: biological process
Evidence codes: IGI genetic interaction; IMP mutant phenotype

The progression of the pulmonary valve over time, from its formation to the mature structure.

Genes annotated directly (5):
- Bmpr2 (bone morphogenetic protein receptor type 2): involved in, IMP PMID:12441304
- Nfatc1 (nuclear factor of activated T cells, cytoplasmic, calcineurin dependent 1): involved in, IMP (part of heart valve development; occurs in secondary heart field) PMID:22300732
- Rbpj (recombination signal binding protein for immunoglobulin kappa J region): involved in, IMP PMID:26491108
- Tnfrsf1a (tumor necrosis factor receptor superfamily, member 1a): involved in, IGI with Tnfrsf1b PMID:26491108
- Tnfrsf1b (tumor necrosis factor receptor superfamily, member 1b): involved in, IGI with Tnfrsf1a PMID:26491108

Further genes annotated to more specific terms (19):
Nos3 Stra6 Hey2 Slit2 Notch2 Tgfb2 Adamts19 Bmp4 Adamts5 Hey1 Gja5 Notch1 Tbx20 Smad2 Jag1 Heyl Robo1 Smad6 Robo2

Identifier: GO:0003177
Parent terms: is a semi-lunar valve development
Child terms with annotated genes: pulmonary valve morphogenesis (20)
